MYBL2 (MYB proto-oncogene like 2)
Homo sapiens, ChEA3 tissue library, circulatory

Content: genes co-expressed with the factor in samples of this tissue

Co-expressed genes (300):
KIF2C, E2F1, TRAIP, CDT1, PKMYT1, RECQL4, RHEBL1, CDCA5, PIMREG, UBE2C, TK1, NELFCD, CSPG5, TP73, ENO1, MANEAL, GPRIN1, TRIP13, SUV39H1, MAD2L2, LSR, TERT, MNX1, USP43, CDC20,
UGT2B7, WDR62, LRRN4, UBE2S, SNRPB, ZBED10P, CDC42BPG, ARHGEF16, LARGE2, KCTD14, ACTR5, S100A2, BCL2L12, PHF21B, MCM7, CAMSAP3, NEUROG2, PAX2, HENMT1, ADGRB1, APOBEC3B, CDCA8, FBXO2, E2F2, CD70,
ORC1, KRT8, NCAPH2, MT1JP, C1QL4, C1QL1, PCNA, ZIC2, RASGEF1C, KREMEN2, H2AX, TMEM52, RP11-501C14.7, NOTUM, SPINT2, PRSS22, TINAG, VSTM1, RP11-22B23.1, FAM81A, PLK1, TOMM40, PDZK1IP1, AP1M2, MT1E,
CAPSL, STRA13, CA10, SEPTIN14P12, H2AB3, KIAA0319, PAQR4, AURKB, CATSPERZ, BRSK2, LRTM2, GALNT14, LY6K, RPS6KA1, NUP85, NBEAP3, TROAP, CLPSL2, RAB19, PSRC1, PDZD4, NCOR1P1, RFC2, GINS2, HMSD,
INSM2, MAPK8IP2, MCIDAS, NETO1, GPR3, CHMP1A, RARRES2P6, WRAP53, HSD17B10, PKP3, FAHD2B, POC1A, RBM11, CDC45, CCNO, GJB3, FANCA, DISP3, AUNIP, CITED4, CYP4F29P, PQBP1, KIRREL2, CYC1, RTN4R,
CATSPERQ, CCNE1, CDRT15P10, GPRC5D, UCN2, SLC48A1, PAFAH1B3, BEGAIN, OTX1, RBFA, DDX11, TRIM7, NUDT1, DUSP9, CDCA3, IL22RA1, LHX1, ATAD3B, ADRM1, ZBED2, AC007325.4, SSRP1, KIF4A, HOXD11, CNFN,
DDX27, C19orf33, CTNNBL1, CLDN9, KISS1R, ADM5, IDH3B, WFDC2, HOXC13, BRD9, H2AB2, FAM241B, TEDC2, MT2A, HUS1B, RP4-800M22.1, KHDC1L, CCT5, BOP1, LIG1, MCM5, PROC, GSS, MTFR2, CDK5RAP1,
TUBA1C, IFNLR1, MND1, ALYREF, SHMT1, CDC25C, KRT32, ASPNAT, RIPK4, CLPTM1L, MRTO4, PLP2, RAP1GAP, DRC10, MATN4, DLX1, SLCO4A1, NMU, FBXL16, ATAD3A, ACD, FOXRED1, CTSV, HMCES, GAD1,
LA16C-60H5.7, RANBP1, ZNF593, NRG2, GRIN2C, HES6, RHOV, RRP1, CENPH, NOP56, SFN, DDX19B, EPHA6, TRIML1, HMGB2P1, ITPKA, GRB7, RIMS3, TPX2, LBX1, ADISSP, C19orf48P, SYP, ATP5MC1P4, RIPPLY2,
CHAF1B, PFN1, TGM4, COCH, MVD, KRT18, TUBB4B, LAS1L, CRYBG2, DBNDD2, NMD3P1, AHCY, GREP1, SACK1B, SPDEF, PPIH, MRPS15, DLL3, SLC29A2, ZWINT, SPATA33, UQCRC1, PRIM1, CENPM, ROPN1L,
TIGD3, HNF1B, POLE, BAIAP2L1, PSMC3IP, ACAA2, XK, HSPBP1, SLC25A10, CFAP73, KRT16, PRR5-ARHGAP8, COPS3, TIMM17B, NABP2, KLHDC4, SMYD5, RPL8, CIB2, PA2G4, CNTROB, PDF, RALY, CORT, PRPF6,
AC016292.3, SACK1D, POU5F1, TMEM191B, NDUFS3, DDX12P, DTYMK, SAPCD2, DKC1, FBL, TMEM89, OVOL2, MCM2, HSD11B2, NSUN5, MRGBP, IRX2-DT, ELFN1, SMIM45, DNAI1, SSTR5, DMKN, PLEKHG4B, TUBB8B, HESX1
